# intellectual developmental disorder, autosomal dominant 29

Organism: Homo sapiens
Source: GenCC gene-disease validity submissions

Genes (1):
- SETBP1 (SET binding protein 1): strong (autosomal dominant, Labcorp Genetics (formerly Invitae)) PMID:21037274 PMID:23020937; strong (autosomal dominant, PanelApp Australia) PMID:20436468 PMID:25217958; definitive (autosomal dominant, G2P)

Identifier: MONDO:0014482
